# Proteins Involved in Ichthyosis

Organism: Homo sapiens
Source: Enrichr library Elsevier Pathway Collection
Set type: genes taking part in a curated pathway
Resource: http://www.transgene.ru/disease-pathways/

Genes (27):
- ABCA12 (ATP binding cassette subfamily A member 12)
- ABHD5 (abhydrolase domain containing 5, lysophosphatidic acid acyltransferase)
- AKT1 (AKT serine/threonine kinase 1)
- ALOX12B (arachidonate 12-lipoxygenase, 12R type)
- ALOXE3 (arachidonate epidermal lipoxygenase 3)
- CDSN (corneodesmosin)
- CERS3 (ceramide synthase 3)
- CLDN1 (claudin 1)
- CYP4F22 (cytochrome P450 family 4 subfamily F member 22)
- ELOVL4 (ELOVL fatty acid elongase 4)
- FLG (filaggrin)
- GBA1 (glucosylceramidase beta 1)
- GJB2 (gap junction protein beta 2)
- KRT1 (keratin 1)
- KRT10 (keratin 10)
- LBR (lamin B receptor)
- LORICRIN (loricrin cornified envelope precursor protein)
- MBTPS2 (membrane bound transcription factor peptidase, site 2)
- NIPAL4 (NIPA like domain containing 4)
- PNPLA1 (patatin like domain 1, omega-hydroxyceramide transacylase)
- PNPLA2 (patatin like domain 2, triacylglycerol lipase)
- PRSS8 (serine protease 8)
- SLC27A4 (solute carrier family 27 member 4)
- SPINK5 (serine peptidase inhibitor Kazal type 5)
- SPINT1 (serine peptidase inhibitor, Kunitz type 1)
- ST14 (ST14 transmembrane serine protease matriptase)
- TGM1 (transglutaminase 1)
